# U5 snRNA 3'-end processing

Organism: Sus scrofa
Source: Gene Ontology annotations
Aspect: biological process
Evidence codes: IBA biological aspect of ancestor

Any process involved in forming the mature 3' end of a U5 snRNA molecule.

Genes annotated directly (3):
- EXOSC8 (exosome component 8): involved in, IBA
- EXOSC7 (exosome component 7): involved in, IBA
- EXOSC9 (exosome component 9): involved in, IBA

Identifier: GO:0034476
Synonyms: U5 snRNA 3' end processing
Parent terms: is a snRNA 3'-end processing
